Elf4 (E74 like ETS transcription factor 4)
Mus musculus, TFLink, small-scale evidence

Targets (7):
- Bglap (bone gamma carboxyglutamate protein): inferred by curator [TRRUST]; PMID 17167770, 29087512
- Dlx5 (distal-less homeobox 5): inferred by curator [TRRUST]; PMID 17167770, 29087512
- Mab21l1 (mab-21-like 1): inferred by curator [TRRUST]; PMID 17167770, 29087512
- Myog (myogenin): inferred by curator [ORegAnno]; PMID 15933209, 26578589
- Ckm (creatine kinase, muscle): inferred by curator [ORegAnno]; PMID 15933209, 26578589
- Msx2 (msh homeobox 2): inferred by curator [TRRUST]; PMID 17167770, 29087512
- Trp53 (transformation related protein 53): inferred by curator [TRRUST]; PMID 20805247, 29087512
